Organism: Mus musculus (genes given as human orthologs)
Source: Harmonizome dataset MPO Gene-Phenotype Associations
Set type: phenotype
Association: gene-phenotype associations from phenotyping studies of knockout mice
Measurement: association by various assays depending on phenotype

Genes (9):
- EFEMP2 (EGF-like fibulin extracellular matrix protein 2)
- KLF15 (KLF transcription factor 15)
- LOX (lysyl oxidase)
- MRTFB (myocardin related transcription factor B)
- PATZ1 (POZ/BTB and AT hook containing zinc finger 1)
- SLC2A10 (solute carrier family 2 member 10)
- SUFU (SUFU negative regulator of hedgehog signaling)
- TIMP3 (TIMP metallopeptidase inhibitor 3)
- TLL1 (tolloid like 1)

Gene set: abnormal descending aorta morphology
any structural anomaly of the part of the aorta extending from the arch of aorta to the point where it divides into the common iliac arteries (Mammalian Phenotype Ontology, MP_0009869)
Link: http://www.informatics.jax.org/searches/Phat.cgi?id=MP:0009869
